Organism: Bos taurus
Source: Gene Ontology annotations
Aspect: biological process
Evidence codes: IEA electronic annotation; ISS sequence or structural similarity

Genes annotated directly (3):
- G3BP1: involved in, IEA
- STYXL1 (serine/threonine/tyrosine interacting like 1): involved in, IEA
- USP10 (ubiquitin specific peptidase 10): involved in, ISS

GO term: negative regulation of cytoplasmic stress granule assembly
Any process that stops or decreases the rate, frequency or extent of cytoplasmic stress granule assembly, the aggregation, arrangement and bonding together of proteins and RNA molecules to form a cytoplasmic stress granule.
Identifier: GO:0062030
Parent terms: is a regulation of cytoplasmic stress granule assembly; is a negative regulation of organelle assembly
Regulates: negatively regulates cytoplasmic stress granule assembly
